GO0008150 biological process
Rattus norvegicus, miEAA, miRWalk GO mature

microRNAs (27):
rno-let-7a-5p, rno-let-7b, rno-let-7b-5p, rno-let-7c-5p, rno-let-7d-3p, rno-let-7i, rno-let-7i-5p, rno-miR-127-3p, rno-miR-129-5p, rno-miR-138-5p, rno-miR-182, rno-miR-185-5p, rno-miR-18a-5p, rno-miR-192-5p, rno-miR-200a-3p, rno-miR-200b-3p, rno-miR-200c-3p, rno-miR-21-5p, rno-miR-215, rno-miR-223-3p, rno-miR-29b-3p, rno-miR-320-3p, rno-miR-338-3p, rno-miR-382-5p, rno-miR-429,
rno-miR-92a-3p, rno-miR-96-5p
